Relations of Homo sapiens TCL6 in curated interaction databases, through Pathway Commons

TCL6 interacts with MEOX2 (BioGRID) [PMID 25416956].